Organism: Homo sapiens
Source: Human Phenotype Ontology gene annotations

Genes with this phenotype in their diseases (67):
- ABCC6 (ATP binding cassette subfamily C member 6): Pseudoxanthoma elasticum (ORPHA:758, frequent)
- ADAMTS2 (ADAM metallopeptidase with thrombospondin type 1 motif 2): Ehlers-Danlos syndrome, dermatosparaxis type (OMIM:225410, 2/5)
- AEBP1 (AE binding protein 1): Ehlers-Danlos syndrome, classic-like, 2 (OMIM:618000, 7/7); Classical-like Ehlers-Danlos syndrome type 2 (ORPHA:536532, very frequent)
- ALDH18A1 (aldehyde dehydrogenase 18 family member A1): Autosomal dominant cutis laxa (ORPHA:90348, very frequent)
- ALG12 (ALG12 alpha-1,6-mannosyltransferase): ALG12-CDG (ORPHA:79324, occasional)
- ANTXR1 (ANTXR cell adhesion molecule 1): GAPO syndrome (OMIM:230740)
- ATP6V0A2 (ATPase H+ transporting V0 subunit a2): autosomal recessive cutis laxa type 2A (OMIM:219200); Autosomal recessive cutis laxa type 2, classic type (ORPHA:357074, very frequent); wrinkly skin syndrome (OMIM:278250, 1/1)
- ATP6V1A (ATPase H+ transporting V1 subunit A): Autosomal recessive cutis laxa type 2, classic type (ORPHA:357074, very frequent); autosomal recessive cutis laxa type 2D (OMIM:617403, 3/3)
- ATP6V1E1 (ATPase H+ transporting V1 subunit E1): Autosomal recessive cutis laxa type 2, classic type (ORPHA:357074, very frequent)
- ATP7A (ATPase copper transporting alpha): occipital horn syndrome (OMIM:304150)
- BAZ1B (bromodomain adjacent to zinc finger domain 1B): Williams syndrome (ORPHA:904, frequent)
- BRAF (B-Raf proto-oncogene, serine/threonine kinase): Cardiofaciocutaneous syndrome (ORPHA:1340, occasional)
- BUD23 (BUD23 rRNA methyltransferase and ribosome maturation factor): Williams syndrome (ORPHA:904, frequent)
- CD96 (CD96 molecule): C syndrome (ORPHA:1308, frequent)
- CHST14 (carbohydrate sulfotransferase 14): Musculocontractural Ehlers-Danlos syndrome (ORPHA:2953, frequent)
- CLIP2 (CAP-Gly domain containing linker protein 2): Williams syndrome (ORPHA:904, frequent)
- COL3A1 (collagen type III alpha 1 chain): Vascular Ehlers-Danlos syndrome (ORPHA:286, occasional)
- DNAJC30 (DnaJ heat shock protein family (Hsp40) member C30): Williams syndrome (ORPHA:904, frequent)
- DSE (dermatan sulfate epimerase): Musculocontractural Ehlers-Danlos syndrome (ORPHA:2953, frequent)
- EFEMP2 (EGF-like fibulin extracellular matrix protein 2): Autosomal recessive cutis laxa type 1 (ORPHA:90349, very frequent)
- EIF4H (eukaryotic translation initiation factor 4H): Williams syndrome (ORPHA:904, frequent)
- ELN (elastin): Williams syndrome (ORPHA:904, frequent); cutis laxa, autosomal dominant 1 (OMIM:123700, 2/2); Autosomal dominant cutis laxa (ORPHA:90348, very frequent)
- ENPP1 (ectonucleotide pyrophosphatase/phosphodiesterase 1): Pseudoxanthoma elasticum (ORPHA:758, frequent)
- EXT1 (exostosin glycosyltransferase 1): Trichorhinophalangeal syndrome type 2 (ORPHA:502, frequent)
- EZH2 (enhancer of zeste 2 polycomb repressive complex 2 subunit): Weaver syndrome (ORPHA:3447, very frequent)
- FBLN5 (fibulin 5): Autosomal dominant cutis laxa (ORPHA:90348, very frequent); Autosomal recessive cutis laxa type 1 (ORPHA:90349, very frequent); cutis laxa, autosomal recessive, type 1A (OMIM:219100, 4/4)
- FGF20 (fibroblast growth factor 20): renal hypodysplasia/aplasia 2 (OMIM:615721, 1/1)
- FGFR3 (fibroblast growth factor receptor 3): severe achondroplasia-developmental delay-acanthosis nigricans syndrome (OMIM:616482, 1/4); Thanatophoric dysplasia type 2 (ORPHA:93274, very frequent); Thanatophoric dysplasia type 1 (ORPHA:1860, very frequent)
- FKBP6 (FKBP prolyl isomerase family member 6 (inactive)): Williams syndrome (ORPHA:904, frequent)
- FOXC1 (forkhead box C1): Axenfeld-Rieger syndrome (ORPHA:782, occasional)
- GGCX (gamma-glutamyl carboxylase): Pseudoxanthoma elasticum-like skin manifestations with retinitis pigmentosa (ORPHA:436274, very frequent); Body skin hyperlaxity due to vitamin K-dependent coagulation factor deficiency (ORPHA:91135, very frequent); body skin hyperlaxity due to vitamin K-dependent coagulation factor deficiency (OMIM:610842, 4/4)
- GORAB (golgin, RAB6 interacting): Geroderma osteodysplastica (ORPHA:2078, very frequent)
- GPX4 (glutathione peroxidase 4): spondylometaphyseal dysplasia, Sedaghatian type (OMIM:250220)
- GTF2I (general transcription factor IIi): Williams syndrome (ORPHA:904, frequent)
- GTF2IRD1 (GTF2I repeat domain containing 1): Williams syndrome (ORPHA:904, frequent)
- GTF2IRD2 (GTF2I repeat domain containing 2): Williams syndrome (ORPHA:904, frequent)
- H1-4 (H1.4 linker histone, cluster member): Rahman syndrome (OMIM:617537, 1/5)
- HPGD (15-hydroxyprostaglandin dehydrogenase): hypertrophic osteoarthropathy, primary, autosomal recessive, 1 (OMIM:259100)
- HRAS (HRas proto-oncogene, GTPase): Costello syndrome (ORPHA:3071, very frequent)
- KRAS (KRas proto-oncogene, GTPase): Noonan syndrome 3 (OMIM:609942, 1/7); Cardiofaciocutaneous syndrome (ORPHA:1340, occasional)
- LIMK1 (LIM domain kinase 1): Williams syndrome (ORPHA:904, frequent)
- LTBP1 (latent transforming growth factor beta binding protein 1): Autosomal recessive cutis laxa type 1 (ORPHA:90349, very frequent)
- LTBP4 (latent transforming growth factor beta binding protein 4): cutis laxa with severe pulmonary, gastrointestinal and urinary anomalies (OMIM:613177, 3/4)
- MAP2K1 (mitogen-activated protein kinase kinase 1): Cardiofaciocutaneous syndrome (ORPHA:1340, occasional)
- MAP2K2 (mitogen-activated protein kinase kinase 2): Cardiofaciocutaneous syndrome (ORPHA:1340, occasional)
- METTL27 (methyltransferase like 27): Williams syndrome (ORPHA:904, frequent)
- NAA10 (N-alpha-acetyltransferase 10, NatA catalytic subunit): Ogden syndrome (OMIM:300855)
- NCF1 (neutrophil cytosolic factor 1): Williams syndrome (ORPHA:904, frequent)
- NDUFB11 (NADH:ubiquinone oxidoreductase subunit B11): mitochondrial complex I deficiency, nuclear type 30 (OMIM:301021, 1/1)
- NSD1 (nuclear receptor binding SET domain protein 1): Weaver syndrome (ORPHA:3447, very frequent)
- PITX2 (paired like homeodomain 2): Axenfeld-Rieger syndrome (ORPHA:782, occasional)
- PTDSS1 (phosphatidylserine synthase 1): Lenz-Majewski hyperostotic dysplasia (ORPHA:2658, very frequent)
- PYCR1 (pyrroline-5-carboxylate reductase 1): autosomal recessive cutis laxa type 2B (OMIM:612940); Geroderma osteodysplastica (ORPHA:2078, very frequent)
- RAD21 (RAD21 cohesin complex component): Trichorhinophalangeal syndrome type 2 (ORPHA:502, frequent)
- RFC2 (replication factor C subunit 2): Williams syndrome (ORPHA:904, frequent)
- RIN2 (Ras and Rab interactor 2): RIN2 syndrome (ORPHA:217335, very frequent); RIN2 syndrome (OMIM:613075, 6/6)
- RPS6KA3 (ribosomal protein S6 kinase A3): Coffin-Lowry syndrome (ORPHA:192, frequent)
- SLC25A24 (solute carrier family 25 member 24): Fontaine progeroid syndrome (OMIM:612289); Progeroid syndrome, Petty type (ORPHA:2963, very frequent)
- SLC2A10 (solute carrier family 2 member 10): Arterial tortuosity syndrome (ORPHA:3342, occasional)
- SLC6A8 (solute carrier family 6 member 8): X-linked creatine transporter deficiency (ORPHA:52503, occasional)
- STX1A (syntaxin 1A): Williams syndrome (ORPHA:904, frequent)
- SUZ12 (SUZ12 polycomb repressive complex 2 subunit): Weaver syndrome (ORPHA:3447, very frequent)
- TBL2 (transducin beta like 2): Williams syndrome (ORPHA:904, frequent)
- TMEM270 (transmembrane protein 270): Williams syndrome (ORPHA:904, frequent)
- TRPS1 (transcriptional repressor GATA binding 1): Trichorhinophalangeal syndrome type 2 (ORPHA:502, frequent)
- TWIST2 (twist family bHLH transcription factor 2): Barber-Say syndrome (OMIM:209885, 8/12); ablepharon macrostomia syndrome (OMIM:200110, 4/10); Barber-Say syndrome (ORPHA:1231, very frequent); 2 more
- VPS37D (VPS37D subunit of ESCRT-I): Williams syndrome (ORPHA:904, frequent)

Further genes annotated to more specific terms (27):
- B4GALT1 (beta-1,4-galactosyltransferase 1)
- CDK13 (cyclin dependent kinase 13)
- CEP55 (centrosomal protein 55)
- CSPP1 (centrosome and spindle pole associated protein 1)
- DLK1 (delta like non-canonical Notch ligand 1)
- EBP (EBP cholestenol delta-isomerase)
- FGFR2 (fibroblast growth factor receptor 2)
- FIG4 (FIG4 phosphoinositide 5-phosphatase)
- KIAA0586 (KIAA0586)
- LZTR1 (leucine zipper like post translational regulator 1)
- MEG3 (maternally expressed 3)
- MRPS16 (mitochondrial ribosomal protein S16)
- MRPS22 (mitochondrial ribosomal protein S22)
- NDUFB10 (NADH:ubiquinone oxidoreductase subunit B10)
- NPR2 (natriuretic peptide receptor 2)
- OTUD5 (OTU deubiquitinase 5)
- PEX1 (peroxisomal biogenesis factor 1)
- PIGA (phosphatidylinositol glycan anchor biosynthesis class A)
- PRMT7 (protein arginine methyltransferase 7)
- RTL1 (retrotransposon Gag like 1)
- SEPTIN9 (septin 9)
- SH3PXD2B (SH3 and PX domains 2B)
- TBX15 (T-box transcription factor 15)
- TRAF7 (TNF receptor associated factor 7)
- VAC14 (VAC14 component of PIKFYVE complex)
- WDR37 (WD repeat domain 37)
- WDR81 (WD repeat domain 81)

Phenotype: Redundant skin
Loose and sagging skin often associated with loss of skin elasticity.
Identifier: HP:0001582
Synonyms: Loose redundant skin; Redundant skin folds; Sagging, redundant skin
Parent terms: is a Cutis laxa
Child terms with annotated genes: Redundant neck skin (35); Redundant skin on fingers (1)
